# corticosteroid-binding globulin deficiency

Organism: Drosophila melanogaster
Source: Alliance of Genome Resources disease annotations
Evidence codes: IEA electronic annotation

An adrenal gland disease characterized by decreased levels of serum corticosteroid-binding globulin and cortisol, and in some cases hypo- or hypertension, and muscle fatigue that has material basis in heterozygous or homozygous mutation in the SERPINA6 gene on chromosome 14q32.

Associated genes (18):
- Spn31A (Serpin 31A): implicated via orthology, IEA based on SERPINA6 (Hsa)
- Spn42Dd (Serpin 42Dd): implicated via orthology, IEA based on SERPINA6 (Hsa)
- CG43366 (uncharacterized protein): implicated via orthology, IEA based on Serpina6 (Mmu)
- Spn88Eb (Serpin 88Eb): implicated via orthology, IEA based on SERPINA6 (Hsa)
- Spn27A (Serpin 27A): implicated via orthology, IEA based on SERPINA6 (Hsa)
- Spn28Da (Serpin 28Da): implicated via orthology, IEA based on SERPINA6 (Hsa)
- Spn47C (Serpin 47C): implicated via orthology, IEA based on SERPINA6 (Hsa)
- Spn38F (Serpin 38F): implicated via orthology, IEA based on SERPINA6 (Hsa)
- Spn28Db (Serpin 28Db): implicated via orthology, IEA based on SERPINA6 (Hsa)
- Spn28B (Serpin 28B): implicated via orthology, IEA based on SERPINA6 (Hsa)
- Spn85F (Serpin 85F): implicated via orthology, IEA based on Serpina6 (Mmu)
- Spn28Dc (Serpin 28Dc): implicated via orthology, IEA based on SERPINA6 (Hsa)
- Spn53F (Serpin 53F): implicated via orthology, IEA based on SERPINA6 (Hsa)
- Spn88Ea (Serpin 88Ea): implicated via orthology, IEA based on SERPINA6 (Hsa)
- Spn28F (Serpin 28F): implicated via orthology, IEA based on SERPINA6 (Hsa)
- Spn43Aa (Serpin 43Aa): implicated via orthology, IEA based on SERPINA6 (Hsa)
- Spn55B (Serpin 55B): implicated via orthology, IEA based on SERPINA6 (Hsa)
- nec (necrotic): implicated via orthology, IEA based on SERPINA6 (Hsa)

Identifier: DOID:0090030
Synonyms: CBG deficiency; Transcortin Deficiency
Parent terms: is a monogenic disease; is a Fatigue; is a adrenal gland disease
